Signature: Myeloma_Munshi04_93genes
Species: Homo sapiens
Database: GeneSigDB
Description: Table 1. Selected up-regulated and down-regulated genes in patient MM cells versus normal twin PCs List of genes selected based on their potential functional categories. Fold change shown represents the ratio of gene expression in patient MM cells versus healthy twin PCs. The gene expression values were obtained using Dchip analyzer.
Tissue: Multiple Myeloma
Study organism: Human
Platform: affy_HG-U95Av2
Source paper: PMID 12969976, Table11

Genes (91):
- ABCC3 (ATP binding cassette subfamily C member 3)
- ACVRL1 (activin A receptor like type 1)
- ANGPT1 (angiopoietin 1)
- ANXA2 (annexin A2)
- AXL (AXL receptor tyrosine kinase)
- CALM1 (calmodulin 1)
- CALR (calreticulin)
- CANX (calnexin)
- CCDC117 (coiled-coil domain containing 117)
- CD63 (CD63 molecule)
- CD68 (CD68 molecule)
- CFLAR (CASP8 and FADD like apoptosis regulator)
- CNNM2 (cyclin and CBS domain divalent metal cation transport mediator 2)
- CNOT2 (CCR4-NOT transcription complex subunit 2)
- COL11A2 (collagen type XI alpha 2 chain)
- CSF1 (colony stimulating factor 1)
- CSF2 (colony stimulating factor 2)
- CXCR4 (C-X-C motif chemokine receptor 4)
- CYB561D2 (cytochrome b561 family member D2)
- DAD1 (defender against cell death 1)
- DBI (diazepam binding inhibitor, acyl-CoA binding protein)
- DDX18 (DEAD-box helicase 18)
- DKC1 (dyskerin pseudouridine synthase 1)
- EDF1 (endothelial differentiation related factor 1)
- EEF1A1 (eukaryotic translation elongation factor 1 alpha 1)
- EIF4G2 (eukaryotic translation initiation factor 4 gamma 2)
- EPOR (erythropoietin receptor)
- FGFR3 (fibroblast growth factor receptor 3)
- FKBP2 (FKBP prolyl isomerase 2)
- FLT3LG (fms related receptor tyrosine kinase 3 ligand)
- FOS (Fos proto-oncogene, AP-1 transcription factor subunit)
- FOXK2 (forkhead box K2)
- FST (follistatin)
- FZR1 (fizzy and cell division cycle 20 related 1)
- GAPDH (glyceraldehyde-3-phosphate dehydrogenase)
- GSTM4 (glutathione S-transferase mu 4)
- HAX1 (HCLS1 associated protein X-1)
- HCLS1 (hematopoietic cell-specific Lyn substrate 1)
- HSF1 (heat shock transcription factor 1)
- HSP90B1 (heat shock protein 90 beta family member 1)
- HSPA5 (heat shock protein family A (Hsp70) member 5)
- HSPE1 (heat shock protein family E (Hsp10) member 1)
- IFITM1 (interferon induced transmembrane protein 1)
- ISG20 (interferon stimulated exonuclease gene 20)
- JUN (Jun proto-oncogene, AP-1 transcription factor subunit)
- JUND (JunD proto-oncogene, AP-1 transcription factor subunit)
- KATNB1 (katanin regulatory subunit B1)
- KIR2DL4 (killer cell immunoglobulin like receptor, two Ig domains and long cytoplasmic tail 4)
- KPNA4 (karyopherin subunit alpha 4)
- KRT8 (keratin 8)
- LDHB (lactate dehydrogenase B)
- LIFR (LIF receptor subunit alpha)
- LY96 (lymphocyte antigen 96)
- MCL1 (MCL1 apoptosis regulator, BCL2 family member)
- MSI1 (musashi RNA binding protein 1)
- NACA (nascent polypeptide associated complex subunit alpha)
- NFKBIA (NFKB inhibitor alpha)
- NPRL2 (NPR2 like, GATOR1 complex subunit)
- PAK3 (p21 (RAC1) activated kinase 3)
- PECAM1 (platelet and endothelial cell adhesion molecule 1)
- PFDN5 (prefoldin subunit 5)
- PIM2 (Pim-2 proto-oncogene, serine/threonine kinase)
- PSMA2 (proteasome 20S subunit alpha 2)
- PSMB1 (proteasome 20S subunit beta 1)
- PSME2 (proteasome activator subunit 2)
- RAD51 (RAD51 recombinase)
- RAN (RAN, member RAS oncogene family)
- RELB (RELB proto-oncogene, NF-kB subunit)
- RHOD (ras homolog family member D)
- S100A4 (S100 calcium binding protein A4)
- SKIL (SKI like proto-oncogene)
- SMARCA4 (SWI/SNF related BAF chromatin remodeling complex subunit ATPase 4)
- SSR4 (signal sequence receptor subunit 4)
- TERT (telomerase reverse transcriptase)
- TFR2 (transferrin receptor 2)
- TMC6 (transmembrane channel like 6)
- TNFRSF17 (TNF receptor superfamily member 17)
- TRIM32 (tripartite motif containing 32)
- UBB (ubiquitin B)
- UBC (ubiquitin C)
- UBE2L3 (ubiquitin conjugating enzyme E2 L3)
- UCHL1 (ubiquitin C-terminal hydrolase L1)
- UQCR11 (ubiquinol-cytochrome c reductase, complex III subunit XI)
- USF2 (upstream transcription factor 2, c-fos interacting)
- USP22 (ubiquitin specific peptidase 22)
- USP9X (ubiquitin specific peptidase 9 X-linked)
- VAMP5 (vesicle associated membrane protein 5)
- VAV2 (vav guanine nucleotide exchange factor 2)
- XRCC5 (X-ray repair cross complementing 5)
- ZC3H12D (zinc finger CCCH-type containing 12D)
- ZNF91 (zinc finger protein 91)
